Organism: Arabidopsis thaliana
Source: Gene Ontology annotations
Aspect: cellular component
Evidence codes: HDA high-throughput direct assay; IBA biological aspect of ancestor; IDA direct assay; IEA electronic annotation; ISS sequence or structural similarity; TAS traceable author statement

Genes annotated directly (49):
- ABCI14 (trigalactosyldiacylglycerol 1): located in, IDA PMID:12743031
- AKR2 (ankyrin repeat-containing protein 2): is active in, IBA | located in, IDA PMID:18193034; IDA PMID:25203210; IEA
- AKR2B (ankyrin repeat-containing 2B): is active in, IBA | located in, IEA
- ARC3 (GTP binding protein): is active in, IBA | located in, IDA PMID:15356321; IEA
- ARC5 (P-loop containing nucleoside triphosphate hydrolases superfamily protein): located in, IDA PMID:12642673; IDA PMID:32005784; IEA
- AT1G70480 (OBP32pep, putative (DUF220)): located in, IDA PMID:31068459
- AT3G44160: located in, IDA PMID:25401771; IDA PMID:30792274; IEA
- AT3G52230 (uncharacterized protein): located in, IDA PMID:12177442
- AT3G57990 (uncharacterized protein): is active in, IDA PMID:27339897; IBA
- AT4G12490 (Bifunctional inhibitor/lipid-transfer protein/seed storage 2S albumin superfamily protein): located in, IDA PMID:26203923
- AT4G15810 (P-loop containing nucleoside triphosphate hydrolases superfamily protein): is active in, IBA
- AT4G26670 (Mitochondrial import inner membrane translocase subunit Tim17/Tim22/Tim23 family protein): located in, IDA PMID:24248378; IEA
- AT4G32250 (Protein kinase superfamily protein): located in, IDA PMID:28283569; IEA
- ATOEP16-2 (Mitochondrial import inner membrane translocase subunit Tim17/Tim22/Tim23 family protein): is active in, IBA | located in, IDA PMID:22155670; IEA
- AZI1 (azelaic acid induced 1): located in, IDA PMID:26203923
- CB5-A (cytochrome B5 isoform A): located in, IDA PMID:17322552
- CDC48 (cell division cycle 48): located in, IDA PMID:30792274
- CHUP1 (Hydroxyproline-rich glycoprotein family protein): is active in, IBA | located in, IDA PMID:18715957; IEA
- CRL (crumpled leaf): is active in, IBA | located in, IDA PMID:15086805; IEA
- DAL1 (E3 Ubiquitin ligase family protein): located in, IDA PMID:23118188; IEA
- DGD1 (UDP-Glycosyltransferase superfamily protein): is active in, IBA | located in, IDA PMID:11429410; IEA
- DGD2 (digalactosyl diacylglycerol deficient 2): is active in, IBA | located in, IDA PMID:14600212; IEA
- EARLI1 (Bifunctional inhibitor/lipid-transfer protein/seed storage 2S albumin superfamily protein): located in, IDA PMID:26203923
- FZL (FZO-like protein): located in, IDA PMID:27898102
- GA3 (GA requiring 3): is active in, IBA | located in, IDA PMID:11722763; IEA
- MGD2 (monogalactosyldiacylglycerol synthase 2): is active in, IBA | located in, IDA PMID:11553816; TAS PMID:15590685; IEA
- MGDC (monogalactosyldiacylglycerol synthase type C): is active in, IBA | located in, IDA PMID:11553816; IEA
- OEP16-1 (outer plastid envelope protein 16-1): is active in, IBA | located in, IDA PMID:22155670; IEA
- OEP37: is active in, IBA | located in, IDA PMID:16624824; IEA
- OEP6: is active in, IBA | located in, HDA PMID:12766230
- OEP7: is active in, IBA | located in, IDA PMID:11595795; IDA PMID:18193034; IEA
- PAP2: is active in, IBA
- PAP9 (purple acid phosphatase 9): is active in, IDA PMID:34298863; IBA
- PDE320 (pigment defective 320): located in, IDA PMID:22269056; IEA
- PDV1 (plastid division1): is active in, IBA | located in, IDA PMID:16998069; IDA PMID:32005784; IEA
- PDV2 (plastid division2): is active in, IBA | located in, IDA PMID:18812496; IDA PMID:32005784; IEA
- PTM (PHD type transcription factor with transmembrane domain protein (PTM)): located in, IDA PMID:21934661; IEA
- SFR2 (Glycosyl hydrolase superfamily protein): located in, IDA PMID:18466306; IDA PMID:27233750; IEA; ISS PMID:12649433
- TOC120 (translocon outer complex protein 120): is active in, IBA | located in, IDA PMID:10646606; IEA
- TOC132: is active in, IBA | located in, IDA PMID:10646606; IEA
- TOC159: is active in, IBA | located in, IDA PMID:10646606; IEA
- TOC33: located in, IDA PMID:10998188; IEA
- TOC34: located in, IDA PMID:10373488; TAS PMID:9099756; IEA
- TOC64-III: is active in, IBA | located in, IDA PMID:17306301; IEA
- TOC75-I: is active in, IBA | located in, IEA
- TOC75-III: is active in, IBA | located in, IDA PMID:15908591; IEA
- TOC75-IV: is active in, IBA | located in, IDA PMID:15908591; IEA
- Toc90 (Avirulence induced gene (AIG1) family protein): is active in, IBA | located in, IEA
- TPR7 (Tetratricopeptide repeat (TPR)-like superfamily protein): located in, IDA PMID:21612577; IEA

Genes annotated directly: located in, ISS; IEA (4):
AT1G76405, AT5G42960, AT1G45170, AT1G20816

Genes annotated directly: located in, IEA (16):
- AT2G29070 (Ubiquitin fusion degradation UFD1 family protein)
- AT2G47970 (Nuclear pore localization protein NPL4)
- AT3G11070
- AT3G48620
- AT4G38930 (Ubiquitin fusion degradation UFD1 family protein)
- AT5G05520
- ATOEP16-4 (Mitochondrial import inner membrane translocase subunit Tim17/Tim22/Tim23 family protein)
- NPL41 (NPL4-like protein 1)
- OEP16-3 (Mitochondrial import inner membrane translocase subunit Tim17/Tim22/Tim23 family protein)
- OEP80 (outer envelope protein of 80 kDa)
- PBRP (plant-specific TFIIB-related protein)
- PORB (protochlorophyllide oxidoreductase B)
- PSB29 (photosystem II reaction center PSB29 protein)
- SPL2
- UFD1 (ubiquitin fusion degradation 1)
- ZCF61 (E3 Ubiquitin ligase family protein)

GO term: chloroplast outer membrane
The outer, i.e. cytoplasm-facing, lipid bilayer of the chloroplast envelope.
Identifier: GO:0009707
Synonyms: chloroplast outer envelope
Parent terms: is a plastid outer membrane; is a chloroplast membrane
Child terms with annotated genes: Toc complex (2)
